Organism: Drosophila melanogaster
Source: Gene Ontology annotations
Aspect: biological process
Evidence codes: IBA biological aspect of ancestor; IDA direct assay; IEA electronic annotation

Genes annotated directly (6):
- l(1)G0196 (lethal (1) G0196): involved in, IBA
- Ip6k (Inositol hexakisphosphate kinase): involved in, IEA; IBA
- Ipk2: involved in, IDA PMID:15322119; IEA; IBA
- IP3K1 (Inositol 1,4,5-triphosphate kinase 1): involved in, IEA; IBA
- IP3K2 (Inositol 1,4,5-triphosphate kinase 2): involved in, IDA PMID:15322119; IEA; IBA
- Ipk1: involved in, IDA PMID:15322119; IBA

GO term: inositol phosphate biosynthetic process
The chemical reactions and pathways resulting in the formation of an inositol phosphate, 1,2,3,4,5,6-cyclohexanehexol, with one or more phosphate groups attached.
Identifier: GO:0032958
Synonyms: inositol phosphate anabolism; inositol phosphate biosynthesis; inositol phosphate formation; inositol phosphate synthesis
Parent terms: is a inositol phosphate metabolic process; is a polyol biosynthetic process; is a organophosphate biosynthetic process
